HOXC10 (homeobox C10)
Homo sapiens, ChEA3 tissue library, all tissues

Content: genes co-expressed with the factor in samples of this tissue

Co-expressed genes (300):
HOXC11, PACSIN3, SYPL2, TMOD4, KLHL38, MYLK2, MYBPC2, SLN, PPDPFL, FBP2, CKM, STAC3, MYOZ1, ATP2A1, SIX1, MYF6, TPM2, ACTA1, MYOT, MYPN, TNNT1, SMTNL1, PYGM, AMPD1, CASQ1,
ANKRD23, ADSS1, TNNI2, SGCA, TNNC2, MYADML2, FHL3, CACNA1S, CACNG1, MYH2, ASB10, UCP3, DHRS7C, ACTN3, TNNT3, PGAM2, COX6A2, C10orf71, RPL3L, SCN4A, VGLL2, TRIM54, MYBPC1, SMCO1, ENO3,
PERM1, FITM1, TMEM38A, SMTNL2, TRDN, SHISA4, SH3BGR, HJV, CA3, TMEM52, DUSP13B, HOXC13, PRKAG3, MYL1, KCNJ12, TXLNB, LRRC14B, PEBP4, MACROD1, PGM1, ZNF768, RYR1, PPP1R3C, JPH2, NT5C1A,
HSPB2, RP11-451G4.2, CORO6, HSPB8, TCAP, KIF1C, KLHL41, MB, DCAF6, TCEA3, PLPP7, FYCO1, PHKA1, PDLIM3, JPH1, SEMA6C, FHL1, PROB1, LRRC39, ASB5, HOXC4, APOBEC2, ART1, YIPF7, DUSP29,
SLC29A2, OLFML3, CAVIN1, CLCN1, USP13, LRRC20, RTN2, MYH1, YBX3, GYS1, KLHL40, AGL, ASB2, RPL7P3, POPDC3, EGFLAM, TNNC1, TBX15, GAMT, MYOZ3, HSPB2-C11orf52, OBSCN, PRLR, HOXC12, LY6K,
PPP1R3A, ABRA, CALML6, HSPB6, RP11-766F14.2, ASB15, LMOD2, HOXC6, TRIR, KCNK2, PFKFB1, KCNS3, SGCG, CTDNEP1, CLTCL1, RBM24, SYNM, COQ8A, IDI2, LMCD1, HOXD9, SETD7, TEAD4, NFE2L1, DVL1,
SVIL, CFL2, SYNPO, MYL11, RAD23A, TNNI1, FKBP4, SRL, ANKRD2, AKT1S1, TRPS1, P4HB, AK1, XIRP2, ATP2A2, DAG1, PSMD3, AC013461.1, SRPK3, CUEDC1, STC2, EIF4G1, LURAP1L, DES, MYOF,
LDB3, CRAT, CAP2, ALPK3, CAVIN4, FXYD1, STYXL2, SMYD1, MYO1C, CAND2, LRRC59, CRTAP, CKMT2, MSS51, OGDH, CDKN2A, HDLBP, SLC2A4RG, HOXA10, SPEG, CACNB1, PABPC4, AC009336.19, SNTA1, RAPSN,
LBX1, ADPRHL1, COPZ2, PFKM, PDAP1, BIN1, MUSTN1, LDHD, CNOT12, CLIC5, ART3, ZBTB47, HOXD10, POLDIP2, TEAD1, SMPX, RAD23B, HDGF, CYB5R1, CMYA5, FBXO40, TRIM63, DDIT4L, PTPN14, MAPK12,
NRAP, PRKACA, LTAP1, PTPA, UBE2M, XG, ANKRD52, STBD1, DYRK1B, DVL3, CLUH, HOXD11, BTBD1, TBX1, NEB, MYOM3, ADAM15, HOXC5, ZNF703, IARS2, KBTBD12, TRIP10, PIP5K1A, MAGEA12, TMEM139,
CSRP3, RAB1B, DLX4, ACTN2, DEPTOR, S100A1, BOP1, BTBD6, PLCD3, OPTN, DNASE1L1, NXN, HOXB6, GPR107, CANT1, COQ9, SSPN, HOXD4, MYOM1, IPO13, NFIC, UNC45B, SYNPO2L, SLC25A4, AKT1,
ESRRA, CDK16, TMEM132A, KIF13A, EEF1A2, CENPB, MEOX2, CAPN3, CARM1, GOT2, FBXO32, DDR2, FLII, FKBP10, LRRC2, SDHA, MYOM2, GPT, PPP1R14B, INPPL1, CLPTM1L, PLCD4, IFNWP19, CAV1, HSPB1
